Organism: Mus musculus
Source: Mouse Genome Informatics, Mammalian Phenotype annotations of single-gene genotypes

Genes whose perturbation gives this phenotype (2):
- Idua (iduronidase, alpha-L): Idua<tm1Efn>/Idua<tm1Efn> PMID:15979918
- Matr3 (matrin 3): Matr3<Gt(RRR075)Byg>/Matr3<+> PMID:25574029

Further genes annotated to more specific terms (79):
Ackr3, Adam17, Adam19, Adamts19, Anks6, b2b1297Clo, b2b1432Clo, b2b3077.2Clo, b2b3077Clo, b2b3121Clo, b2b464Clo, b2b635Clo, b2b773Clo, Brd2, Camsap3, Capza2, Chst11, Chtop, Col4a2, Cxcr4, Cybb, Cyfip2, Cyp26b1, Efna1, Efnb2,
Egfr, Egr2, Ehbp1l1, Eln, Ets1, Foxc1, Galnt1, Gata4, Gata5, Gja1, Hbegf, Hdp1, Hey2, Hoxa1, Hoxa3, Hras, Hspg2, Invs, Kcnj8, Kctd15, Kl, Klf3, Kras, Ltap1, Mgp,
Mus81, Myh10, Nfatc1, Nkx2-5, Nos3, Notch1, Ntf3, Ntrk3, Pcdha9, Phc1, Pierce1, Plce1, Prdm1, Prmt7, Rbpj, Setd5, Sh3pxd2a, Slc5a7, Sos1, Spp1, Tgfb2, Tnf, Trim45, Tulp4, Vgll4,
Wrn, Xlch, Xpnpep1, Zfpm2

Phenotype: abnormal heart left ventricle outflow tract morphology
any structural anomaly of the anterosuperior fibrous portion of the left ventricle that connects to the ascending aorta
Identifier: MP:0010429
Synonyms: abnormal aortic vestibule morphology; abnormal left ventricular outflow region morphology; abnormal LVOT; abnormal outflow tract of left ventricle morphology; abnormal Sibson vestibule
Parent terms: is a abnormal heart left ventricle morphology; is a abnormal heart ventricle outflow tract morphology
Child terms with annotated genes: abnormal aortic valve morphology (81); heart left ventricle outflow tract stenosis (20)
